Set: PMC2228275 F3
Species: Homo sapiens
Database: Enrichr library PFOCR Pathways 2023
Study: PMC2228275
Set type: genes read from a pathway figure of a published paper
Resource: https://pfocr.wikipathways.org/

Genes (9):
- HDAC1 (histone deacetylase 1)
- CALR (calreticulin)
- TAGLN2 (transgelin 2)
- SRM (spermidine synthase)
- MTHFD1 (methylenetetrahydrofolate dehydrogenase, cyclohydrolase and formyltetrahydrofolate synthetase 1)
- ID1 (inhibitor of DNA binding 1)
- YAF2 (YY1 associated factor 2)
- NME1 (NME/NM23 nucleoside diphosphate kinase 1)
- PIAS2 (protein inhibitor of activated STAT 2)
